GO0042059 negative regulation of epidermal growth factor receptor signaling pathway
Mus musculus, miEAA, miRWalk GO mature

microRNAs (6):
mmu-miR-149-5p, mmu-miR-17-5p, mmu-miR-181b-5p, mmu-miR-301b-3p, mmu-miR-362-5p, mmu-miR-425-5p
